Cell type: Endothelial cell, Esophagus
Species: Homo sapiens
Database: CellMarker 2.0
Cell Ontology: CL:0000115
Papers: scRNA-seq assessment of the human lung, spleen, and esophagus tissue stability after cold preservation. Genome biology 2020 (PMID 31892341) | Clonally expanded, GPR15-expressing pathogenic effector T H 6 cell are associated with eosinophilic esophagitis. Science immunology 2021 (PMID 34389613)
Tissue: Esophagus
Condition: normal

Marker genes (3):
- VWF (von Willebrand factor): experiment (PMID 34389613)
- CLEC14A (C-type lectin domain containing 14A): experiment (PMID 31892341)
- PECAM1 (platelet and endothelial cell adhesion molecule 1): experiment (PMID 31892341)
